Organism: Homo sapiens
Source: Enrichr library CellMarker Augmented 2021
Set type: marker genes of a cell type
Resource: http://biocc.hrbmu.edu.cn/CellMarker/

Genes (100):
CD84 SAMSN1 SPI1 MS4A7 CD163 ARHGAP30 LILRB2 SLA CIITA ITGAX HLA-DPA1 IL16 HCLS1 GPR65 CD93 DOCK2 MYO1F CSF2RB TAGAP LAIR1 PARVG FCGR2B PTPRC CD38 GIMAP8
PLEK RASAL3 PECAM1 CD180 GIMAP5 RNASE6 SASH3 LAPTM5 CD34 AOAH JAML IL10RA ARHGAP9 WDFY4 GMFG HAVCR2 NCKAP1L TRAF3IP3 EVI2A FGR CD53 CYTIP IGHM FCGR3A MS4A6A
KLHL6 LSP1 CFLAR TNFRSF1B HLA-DRA P2RY14 GIMAP7 FLI1 APOL3 FGL2 FCER1G FGD2 EVI2B CR1 ARHGAP15 IKZF1 RCSD1 APBB1IP GIMAP6 ARHGAP25 CD300A GVINP1 GIMAP4 SELP NCF4
IGSF6 BIN2 SNX20 PIK3CG CYTH4 TYROBP GIMAP1 HLA-DPB1 GAB3 MME MNDA CD48 CYBB P2RY13 XAF1 HCK MPEG1 GBP4 AIF1 CTSS IGKC GIMAP2 LCP2 ITGAL LST1

Gene set: Common Lymphoid progenitor:Undefined
